Organism: Homo sapiens
Source: miEAA, miRPathDB KEGG mature

microRNAs (4):
- hsa-miR-138-5p
- hsa-miR-26a-1-3p
- hsa-miR-4766-3p
- hsa-miR-1298-5p

microRNA set: PPAR signaling pathway
